Organism: Homo sapiens
Source: ChEA3 tissue library, lymphatic
Content: genes co-expressed with the factor in samples of this tissue

Co-expressed genes (300):
P2RY10, GNA13, ATXN7, RSBN1, CCSER2, CXCR4, GPR183, HELB, TRAV29DV5, ZBTB25, KAT6A, TRAT1, CCNT1, PPTC7, CDC42SE2, CDKN1B, KDM3A, TNFSF8, TRAV12-1, RNF38, SETD2, TP53BP2, KMT2E, CNOT6L, CD28,
GPBP1, RFX7, SLC2A3, DDX18, GATAD2B, BACH2, CCDC66, MXI1, ZNF331, EZR, FGF9, PHF12, TAB2, KCNA3, CNST, PHC3, PHF20, IKZF1, ZHX2, LY9, PRDM2, CCDC174, SIN3A, NR4A2, ZNF430,
C12orf42, SFMBT1, AC010733.5, CHD2, REL, CCNI, TRAV8-1, WAPL, PHF3, TRAV14DV4, RLF, KMT2A, PIP4K2A, EDAR, TMEM170A, ATXN7L1, PNRC1, RP11-213G2.3, CCR7, KANSL1, RPLP2, ITPKB, BAZ1A, RAB21, ZDHHC2,
TCP11L2, PIAS1, THAP2, TRAV12-3, CEP120, ATP5MFP6, HIVEP2, USP36, ETV3, FOXP1, PRRC2C, SERPINB9, MSL2, BICRAL, EMSY, TRAV39, ARID5B, FAM117B, ETS1, CTD-2017C7.3, OXSR1, EPB41, FNBP1, KDM6B, FBXO34,
EVI2B, NIN, NR3C1, TRBV24-1, BIRC3, PPP1R15B, CDR2, RNF19A, HECA, TRAV23DV6, IGLV5-37, CRYBG1, ARID4B, TPT1P10, BRD10, HMGN1P2, USP24, SGTB, FBXL20, SELL, PRDM4, NIPBL, BPTF, IKZF5, ZCCHC2,
SLAIN1, SLAIN2, SMAD3, TRAV36DV7, TXLNG, WAC, FYB1, ZMYM5, CTD-2207O23.3, HLA-U, HIVEP1, TRAJ25, JMY, ELK4, NCOA1, AP000580.1, ZBTB14, NSD3, AFTPH, WHAMM, ZNF134, SH3KBP1, CRLF3, GOLGA5P1, PCNX2,
WIPF1, ANKHD1, PPP2R5C, OR7E26P, PCGF5, NFATC2, ZBTB24, TAF3, SCAF8, BRAF, NPAT, JARID2, ARL4C, DNAJC19P5, PPM1B, ZNF394, SARAF, FBXO33, TRABD2A, SESN3, CYP2F2P, CD3G, ICE1, CD5, ZNF165,
SERTAD2, FAM107B, CNOT4, VN1R83P, PITPNC1, RNMT, WDR44, ZBTB11, HIPK1, MAGOH2P, PIK3R1, RBM33, MED13, RC3H1, SEC24B, SIK3, RAB30, ZNF506, KAT6B, NUP153, RPL30, MTRNR2L6, EVI2A, SYNRG, TAGAP,
MPHOSPH8, RHOH, AC024060.1, YPEL5, TRAV38-2DV8, TET2, TAPT1, NECTIN4-AS1, GPR155, TRAV4, RP5-1000K24.2, CXorf65, SRRM1, HERPUD2, TUT4, IGKV1-6, IGLV9-49, CEP135, RAB8B, CTD-2010I16.1, LINS1, CD55, CCR4, PPP3CC, EPC2,
USP42, GPR18, TRAJ50, C17orf107, PAPOLG, OTUD4, SLC12A6, ZNF548, IGHV2-26, PCF11, ZBTB4, RAB39B, CHRAC1, PFKFB3, TMEM131L, PRPS1P2, DOCK11, KLHL24, RSRC2, BRWD3, ZNF184, DDX6, ETV6, MTRNR2L10, USF3,
CRKL, CLEC2D, SLFN5, CTD-2370N5.3, ABLIM1, PPP4R3A, TRAV26-1, PTPRC, PIK3IP1, MTRNR2L11, PBX4, FAM13B, HPCAL4, JMJD1C, MED17, UBE2V1P1, SERPINB2, NDE1, PHLPP2, MECP2, RBM27, RP11-14I17.1, CREBBP, SLC38A1, PRDM1,
DGKE, GPRIN3, DYRK1A, IGLV2-28, HSPH1, STAT5A, AC005086.2, FOXJ3, TMX4, IGLV2-5, ASXL2, CEP350, TENT4B, XRN1, RPL39P28, TMEM116, SP1, TRBV6-2, EP300, ZNF639, NELL2, AP000936.1, SIPA1L1, RNF125, PIGCP1

Transcription factor: ELF1 (E74 like ETS transcription factor 1)
